Gene list: poldip2
Organism: Homo sapiens
Source: Harmonizome dataset GeneRIF Biological Term Annotations
Set type: biological term
Association: gene-biological term associations from literature-supported statements describing functions of genes
Measurement: association by literature curation
polymerase (DNA-directed), delta interacting protein 2. This gene encodes a protein that interacts with the DNA polymerase delta p50 subunit, as well as with proliferating cell nuclear antigen. The encoded protein maybe play a role in the ability of the replication fork to bypass DNA lesions. Alternative splicing results in multiple transcript variants. [provided by RefSeq, Feb 2014] (NCBI Entrez Gene Database, 26073)

Genes (3):
- NOX4 (NADPH oxidase 4)
- POLDIP2 (DNA polymerase delta interacting protein 2)
- CYBA (cytochrome b-245 alpha chain)
